# ZNF705B (zinc finger protein 705B)

Organism: Homo sapiens
Source: ChEA3 tissue library, prostate
Content: genes co-expressed with the factor in samples of this tissue

Co-expressed genes (300):
WI2-2334D6.1, RP1-101K10.4, TRAV8-5, RP11-61K20.1, RAB11AP1, OR1L8, AKR1B1P7, RP11-793I11.1, OR4C46, FTLP15, ATP5PBP6, FTLP5, RP3-399J4.2, CTD-2302E22.1, RP1-290F12.3, UBBP5, RPS7P13, CARD16, CETP, HMGB1P29, FABP5P10, RP11-10D7.5, RP11-307L3.2, GUSBP8, RPL12P39,
AC013470.8, RPL7P56, AC004692.5, AP000281.1, SLC25A6P4, SLC25A6P2, RPLP0P7, ARF4P1, MYL12AP1, TPT1P2, RPL7AP64, PGDP1, RPL11P5, RPL17P2, RBMX2P5, ARPC3P5, RP11-3K16.1, RP11-193E15.4, RPS26P54, RP11-123J14.1, UBA52P3, RP11-114F3.2, BDH2P1, RP11-606P2.1, RPL27AP8,
RP11-438P9.2, RPL35P9, CTD-2046J7.1, RPS27AP1, RP11-454P7.1, RPL12P34, MMRN1, RP13-258O15.1, EIF1P3, UBE2D3P1, RP1-181J22.1, RP11-3D23.1, SLC25A5P2, RP11-173E2.1, CTD-2587H24.1, RP11-166B14.1, RP11-218F4.2, CTB-47B8.1, MTND4LP1, RPL23AP41, RP11-336N8.3, IFITM9P, AMD1P2, RPL3P11, RP11-1099M24.8,
RPL34P27, RP11-407P2.1, RP11-73B8.1, RP11-259P15.4, HSPA8P20, PSMC1P9, IGSF23, ATP5MC2P4, RP11-84H6.1, RP11-439I14.1, RP11-255I10.1, RP11-316E14.2, RPL15P21, FDPSP5, ERP29P1, RPL35AP21, RPL5P28, AC068522.4, TUBBP9, RPL21P103, HNRNPA1P24, RP11-467I20.3, RPL21P67, RP11-864G5.1, FTLP2,
RPS26P11, RPL31P63, RPL7P12, GAPDHP14, ICAM2, HTR1B, RP11-335F8.2, YWHAZP2, BTF3P13, HMGB1P13, RP11-713C19.2, RP11-941H19.2, RP11-346C16.4, RP11-30K9.1, EIF4A1P9, EIF3LP1, PSG9, RP11-1018J11.1, RPL34P18, NDUFB4P12, RPL3P10, TOMM20P4, GAPDHP31, AC012065.5, TCN2,
MMP1, RPL23AP75, EIF4A2P4, AC002310.17, HNRNPA1P23, RPSAP7, RP1-249H1.3, NPM1P32, HNRNPA1P71, RP11-715J22.1, AP000797.1, HMGB1P26, CLEC14A, RPL21P132, PRR29, RPL5P25, RPL15P2, AC002069.5, CTD-2228K2.2, RP1-228H13.1, GS1-21A4.2, SPATA3, RPL36AP40, RPL7P49, RP4-792G4.3,
RPL21P127, H3C9P, ELOCP2, RPL3P5, RPL21P65, AC097711.1, ADGRF5P2, GS1-44D20.1, EFEMP1, RPL31P35, SETP4, RPL13AP23, HMGB3P5, RPS15AP38, ZNF705D, RPS4XP20, ZNF705G, HNRNPA3P7, RP11-696L21.2, RPLP1P13, RP11-435F17.1, RP11-686D22.7, PPIAP15, EIF3LP2, GAPDHP76,
RPL12P35, RPL7P24, RPL17P43, RPL7P38, TM6SF1, RPL21P11, RPL21P2, BTF3P10, ST13P19, CCL15-CCL14, RP11-248J23.5, RP11-449L13.2, LSM3P2, RP11-325E14.2, RPS3AP49, RPL9P2, RPL17P26, GAPDHP28, ECSCR, RPL36AP21, DNAJB5P1, RP11-157F20.1, RPL7P13, RPL35P1, RPL7P59,
RPL5P6, AC073072.7, RPL21P39, RPL14P3, RPL12P8, RPL10AP5, HMGB1P4, RP11-9D8.1, RP11-745A24.2, RP11-680H20.1, RPL21P4, LA16C-360H6.2, RPL12P41, RP11-123M21.2, AC008694.2, CTD-2515H24.1, ATP5F1AP3, HNRNPA1P56, GPATCH11P1, RP1-292B18.1, RP3-375P9.2, RP11-324H7.1, RP5-1009N12.1, RP11-209A2.1, AC079834.1,
AC098824.6, DNAJA1P2, AC013429.5, RPL9P18, ANXA2P2, AC111155.1, RPL7P33, PHOX2A, RP11-734J24.1, RPL19P21, NPM1P31, RPL21P111, RP11-129B9.1, AC010677.5, RPL17P33, PROS2P, RPL7P44, AP000357.4, NOP56P1, RPSAP63, RP1-159M24.1, EIF4A2P3, RP11-83J16.3, LRRC17, RPS4XP3,
PTGES3P3, RPL7P47, CTD-2267D19.4, AC006386.1, AC012005.1, RPS15AP24, RP11-219G10.1, GAPDHP69, RPL5P22, RP11-761B3.1, BCLAF1P2, CTA-351J1.1, RPSAP74, RPSAP49, RP1-127B20.4, RP11-274E7.2, AC016734.2, NPM1P19, HNRNPKP2, CCDC197, HNRNPA1P55, RPS3P6, RPS10P3, RP11-16F15.2, CTD-2161E19.1,
RPL21P120, RP11-104G3.7, TPT1P6, RPL21P10, RP11-193H5.2, RP1-140J1.4, RPL15P20, RPL21P18, RPL5P32, EEF1B2P1, RSU1P1, ERVFRD-1, EEF1A1P2, RP11-392P7.1, RPL7P58, MYCT1, RPL5P35, RP11-564A8.4, HNRNPA1P4, RPL35P4, RP11-410L14.1, EEF1A1P26, RP11-613M5.2, RP11-50D9.1, RPL24P8
